Organism: Mus musculus
Source: miEAA, miRTarBase mature

microRNAs (1):
mmu-miR-3073a-5p

microRNA set: Trmt12
